# gland morphogenesis

Organism: Homo sapiens
Source: Harmonizome dataset GO Biological Process Annotations 2023
Set type: biological process
Association: gene-biological process associations from curated gene annotations
Measurement: association by literature curation

The process in which the anatomical structures of a gland are generated and organized. (Gene Ontology, GO_0022612)

Genes (7):
- EZR (ezrin)
- FGFR2 (fibroblast growth factor receptor 2)
- MSN (moesin)
- NHERF1 (NHERF family PDZ scaffold protein 1)
- TGFB1 (transforming growth factor beta 1)
- TGFB2 (transforming growth factor beta 2)
- TGFB3 (transforming growth factor beta 3)

Link: http://amigo.geneontology.org/amigo/term/GO_0022612
